# Beta tubulins (B-TUB)

Organism: Drosophila melanogaster
Source: FlyBase gene groups

Members (5):
betaTub56D, betaTub60D, betaTub65B, betaTub85D, betaTub97EF

Identifier: FBgg0000252
Parent terms: subgroup of Gtpases (GTPASE); subgroup of Tubulins (TUB)
